# ELF1 (E74 like ETS transcription factor 1) (part 3 of 9)

Organism: Homo sapiens
Source: GTRD 20.06
Method: at least one ChIP-seq meta-cluster of the factor in the promoter, -1000 to +100 bp from the transcription start site

Bound genes, continued:
DNAAF8, DNAAF9, DNAH1, DNAH10, DNAH11, DNAH14, DNAH17, DNAH2, DNAH3, DNAH5, DNAH6, DNAH7, DNAH8, DNAH9, DNAI1, DNAI2, DNAI3, DNAI4, DNAI7, DNAJA1, DNAJA2, DNAJA2-DT, DNAJA3, DNAJA4, DNAJA4-DT,
DNAJB1, DNAJB11, DNAJB12, DNAJB13, DNAJB14, DNAJB2, DNAJB4, DNAJB5, DNAJB5-DT, DNAJB6, DNAJB9, DNAJC1, DNAJC10, DNAJC11, DNAJC12, DNAJC13, DNAJC14, DNAJC15, DNAJC16, DNAJC17, DNAJC18, DNAJC19, DNAJC2, DNAJC21, DNAJC22,
DNAJC24, DNAJC25, DNAJC25-GNG10, DNAJC27, DNAJC27-AS1, DNAJC28, DNAJC3, DNAJC3-DT, DNAJC30, DNAJC4, DNAJC5, DNAJC6, DNAJC7, DNAJC8, DNAJC9, DNAJC9-AS1, DNAL1, DNAL4, DNASE1, DNASE1L1, DNASE1L2, DNASE1L3, DNASE2, DNER, DNHD1,
DNLZ, DNM1, DNM1L, DNM1P46, DNM2, DNM3, DNMBP, DNMT1, DNMT3A, DNMT3B, DNPEP, DNPEP-AS1, DNPH1, DNTTIP1, DNTTIP2, DOC2A, DOC2B, DOCK10, DOCK11, DOCK2, DOCK3, DOCK4, DOCK5, DOCK6, DOCK7,
DOCK7-DT, DOCK8, DOCK9, DOHH, DOK1, DOK2, DOK3, DOK4, DOK5, DOK6, DOK7, DOLK, DOLPP1, DONSON, DOP1A, DOP1B, DORIP1, DOT1L, DPAGT1, DPCD, DPEP1, DPEP2, DPF1, DPF2, DPF3,
DPH1, DPH2, DPH3, DPH5, DPH5-DT, DPH6, DPH6-DT, DPH7, DPM1, DPM2, DPM3, DPP10, DPP10-AS1, DPP3, DPP3P2, DPP4, DPP6, DPP7, DPP8, DPP9, DPP9-AS1, DPPA3P6, DPPA5, DPY19L1, DPY19L2,
DPY19L2P1, DPY19L2P2, DPY19L2P3, DPY19L2P5, DPY19L3, DPY19L3-DT, DPY19L4, DPY30, DPYD, DPYS, DPYSL2, DPYSL3, DPYSL5, DQX1, DR1, DRAM1, DRAM2, DRAP1, DRAXIN, DRC1, DRC10, DRC11L, DRC12, DRC2, DRC3,
DRC4, DRC5, DRC7, DRC8, DRC9, DRD1, DRD2, DRD4, DRD5, DRG1, DRG2, DRGX, DROSHA, DSC1, DSC2, DSC3, DSCAML1, DSCC1, DSCR4, DSCR8, DSCR9, DSE, DSEL, DSEL-AS1, DSG2,
DSG3, DSN1, DSP, DSP-AS1, DST, DSTN, DSTYK, DTD1, DTD2, DTL, DTNA, DTNB, DTNBP1, DTWD1, DTWD2, DTX1, DTX2, DTX3L, DTX4, DTYMK, DUBR, DUOX1, DUOXA1, DUS1L, DUS2,
DUS3L, DUS4L, DUSP1, DUSP10, DUSP11, DUSP12, DUSP13B, DUSP14, DUSP15, DUSP16, DUSP18, DUSP19, DUSP2, DUSP22, DUSP23, DUSP28, DUSP3, DUSP4, DUSP5, DUSP6, DUSP7, DUSP8, DUSP9, DUT, DUT-AS1,
DUX4L16, DUX4L17, DUX4L18, DUX4L37, DVL1, DVL2, DVL3, DXO, DYDC1, DYDC2, DYM, DYNAP, DYNC1H1, DYNC1I1, DYNC1I2, DYNC1LI1, DYNC1LI2, DYNC1LI2-DT, DYNC2H1, DYNC2I1, DYNC2I2, DYNC2LI1, DYNLL1, DYNLL2, DYNLL2-DT,
DYNLRB1, DYNLRB2, DYNLT1, DYNLT2, DYNLT2B, DYNLT3, DYNLT4, DYRK1A, DYRK1B, DYRK2, DYRK3, DYRK3-AS1, DYRK4, DYSF, DZANK1, DZIP1, DZIP1L, DZIP3, E2F1, E2F2, E2F3, E2F4, E2F5, E2F6, E2F7,
E2F8, E4F1, EAF1, EAF2, EAPP, EARS2, EBAG9, EBF1, EBF2, EBF3, EBF4, EBI3, EBLN3P, EBNA1BP2, EBP, EBPL, ECD, ECE1, ECE2, ECEL1, ECEL1P2, ECH1, ECHDC1, ECHDC2, ECHDC3,
ECI1, ECI2, ECI2-DT, ECM1, ECPAS, ECRG4, ECSIT, ECT2, ECT2L, EDA, EDA2R, EDARADD, EDC3, EDC4, EDDM13, EDEM1, EDEM2, EDEM3, EDF1, EDIL3, EDIL3-DT, EDN1, EDN2, EDNRA, EDRF1,
EDRF1-DT, EEA1, EED, EEF1A1, EEF1A1P23, EEF1A1P25, EEF1A1P34, EEF1A1P45, EEF1AKMT1, EEF1AKMT2, EEF1AKMT3, EEF1B2, EEF1D, EEF1DP8, EEF1E1, EEF1G, EEF2, EEF2K, EEF2KMT, EEFSEC, EEIG1, EEIG2, EEPD1, EFCAB10, EFCAB11,
EFCAB12, EFCAB13, EFCAB14, EFCAB5, EFCAB6, EFCAB6-DT, EFCAB7, EFCAB8, EFEMP1, EFEMP2, EFHB, EFHC1, EFHD1, EFHD2, EFL1, EFNA1, EFNA3, EFNA4, EFNA4-EFNA3, EFNA5, EFNB1, EFNB2, EFNB3, EFR3A, EFR3B,
EFS, EFTUD2, EGF, EGFL7, EGFL8, EGFLAM-AS1, EGILA, EGLN1, EGLN2, EGLN3, EGOT, EGR1, EGR2, EGR3, EGR4, EHBP1, EHBP1-AS1, EHBP1L1, EHD1, EHD2, EHD3, EHD4, EHF, EHHADH, EHMT1,
EHMT2, EI24, EID1, EID2, EID2B, EID3, EIF1, EIF1AD, EIF1AX, EIF1AY, EIF1B, EIF2A, EIF2AK1, EIF2AK2, EIF2AK3, EIF2AK3-DT, EIF2AK4, EIF2B1, EIF2B2, EIF2B3, EIF2B4, EIF2B5, EIF2D, EIF2S1, EIF2S2,
EIF2S3, EIF3A, EIF3B, EIF3D, EIF3E, EIF3F, EIF3FP3, EIF3G, EIF3H, EIF3I, EIF3J, EIF3J-DT, EIF3K, EIF3L, EIF3M, EIF4A1, EIF4A2, EIF4A2P4, EIF4A3, EIF4B, EIF4E, EIF4E1B, EIF4E2, EIF4E3, EIF4EBP1,
EIF4EBP2, EIF4EBP3, EIF4ENIF1, EIF4G1, EIF4G2, EIF4G3, EIF4H, EIF5, EIF5A, EIF5A2, EIF5B, EIF6, EIPR1, ELAC1, ELAC2, ELANE, ELAPOR1, ELAPOR2, ELAVL1, ELAVL2, ELAVL3, ELF1, ELF2, ELF3, ELF4,
ELF5, ELFN1-AS1, ELFN2, ELK1, ELK1P1, ELK3, ELK4, ELL, ELL2, ELL3, ELMO1, ELMO2, ELMO3, ELMOD1, ELMOD2, ELMOD3, ELN, ELN-AS1, ELOA, ELOA-AS1, ELOB, ELOBP2, ELOC, ELOF1, ELOVL1,
ELOVL2, ELOVL2-AS1, ELOVL3, ELOVL4, ELOVL5, ELOVL6, ELOVL7, ELP1, ELP2, ELP3, ELP4, ELP5, ELP6, ELSPBP1, EMB, EMBP1, EMC1, EMC1-AS1, EMC10, EMC2, EMC3, EMC4, EMC6, EMC7, EMC8,
EMC9, EMD, EME1, EME2, EMG1, EMG1-1, EMID1, EMILIN1, EMILIN2, EMILIN3, EML1, EML2, EML2-AS1, EML3, EML4, EML4-AS1, EML5, EML6, EMP1, EMP2, EMP3, EMSY, EMSY-DT, EMX1, EMX2,
EMX2OS, EN1, EN2, EN2-DT, ENAH, ENAM, ENC1, ENDOD1, ENDOG, ENDOU, ENDOV, ENG, ENGASE, ENHO, ENKD1, ENKUR, ENO1, ENO1-AS1, ENO2, ENO3, ENO4, ENOPH1, ENOSF1, ENOX1, ENOX2,
ENPEP, ENPP1, ENPP2, ENPP3, ENPP4, ENPP5, ENSA, ENSG00000004866, ENSG00000063587, ENSG00000064489, ENSG00000100101, ENSG00000103200, ENSG00000103472, ENSG00000105793, ENSG00000105889, ENSG00000106540, ENSG00000108516, ENSG00000111671, ENSG00000111780, ENSG00000111850, ENSG00000112541, ENSG00000114374, ENSG00000115239, ENSG00000116957, ENSG00000118976,
ENSG00000119812, ENSG00000120341, ENSG00000120709, ENSG00000123870, ENSG00000124224, ENSG00000124593, ENSG00000125514, ENSG00000125695, ENSG00000128438, ENSG00000130703, ENSG00000132204, ENSG00000132832, ENSG00000133808, ENSG00000133961, ENSG00000137843, ENSG00000139323, ENSG00000140650, ENSG00000141858, ENSG00000141979, ENSG00000142539, ENSG00000144455, ENSG00000144785, ENSG00000145075, ENSG00000145391, ENSG00000145979,
ENSG00000148362, ENSG00000149557, ENSG00000150526, ENSG00000151067, ENSG00000151327, ENSG00000151611, ENSG00000152926, ENSG00000154874, ENSG00000156273, ENSG00000158169, ENSG00000158747, ENSG00000159216, ENSG00000159239, ENSG00000159712, ENSG00000163156, ENSG00000163602, ENSG00000164053, ENSG00000164616, ENSG00000165121, ENSG00000166272, ENSG00000166848, ENSG00000167459, ENSG00000167774, ENSG00000167807, ENSG00000168852,
ENSG00000169084, ENSG00000169093, ENSG00000169253, ENSG00000170919, ENSG00000171570, ENSG00000171714, ENSG00000172014, ENSG00000172974, ENSG00000173366, ENSG00000174028, ENSG00000174715, ENSG00000174840, ENSG00000175170, ENSG00000176124, ENSG00000176183, ENSG00000176222, ENSG00000176659, ENSG00000176700, ENSG00000176882, ENSG00000176912, ENSG00000176933, ENSG00000177173, ENSG00000177337, ENSG00000177418, ENSG00000177738,
ENSG00000177822, ENSG00000177855, ENSG00000178082, ENSG00000178636, ENSG00000178882, ENSG00000179038, ENSG00000179082, ENSG00000179101, ENSG00000179277, ENSG00000179342, ENSG00000180015, ENSG00000180071, ENSG00000180221, ENSG00000180385, ENSG00000180867, ENSG00000181101, ENSG00000181135, ENSG00000181222, ENSG00000181741, ENSG00000182000, ENSG00000182057, ENSG00000182109, ENSG00000182230, ENSG00000182257, ENSG00000182621,
ENSG00000182814, ENSG00000182912, ENSG00000183148, ENSG00000184012, ENSG00000184220, ENSG00000184414, ENSG00000185168, ENSG00000185960, ENSG00000186152, ENSG00000186184, ENSG00000186301, ENSG00000186448, ENSG00000186493, ENSG00000186854, ENSG00000187172, ENSG00000187534, ENSG00000187695, ENSG00000187999, ENSG00000188002, ENSG00000188086, ENSG00000188185, ENSG00000188223, ENSG00000188365, ENSG00000196096, ENSG00000196295,
ENSG00000196301, ENSG00000196605, ENSG00000196741, ENSG00000196826, ENSG00000196951, ENSG00000197099, ENSG00000197182, ENSG00000197536, ENSG00000197744, ENSG00000197912, ENSG00000197943, ENSG00000198106, ENSG00000198211, ENSG00000198788, ENSG00000198948, ENSG00000199415, ENSG00000199927, ENSG00000200084, ENSG00000200966, ENSG00000202099, ENSG00000202344, ENSG00000202360, ENSG00000203307, ENSG00000203321, ENSG00000203414,
ENSG00000203441, ENSG00000203497, ENSG00000203546, ENSG00000203616, ENSG00000203706, ENSG00000203709, ENSG00000203761, ENSG00000203804, ENSG00000204055, ENSG00000204060, ENSG00000204121, ENSG00000204188, ENSG00000204434, ENSG00000204528, ENSG00000204685, ENSG00000204709, ENSG00000204791, ENSG00000204860, ENSG00000204894, ENSG00000205361, ENSG00000205464, ENSG00000205534, ENSG00000205622, ENSG00000205716, ENSG00000205794,
ENSG00000205976, ENSG00000206120, ENSG00000206145, ENSG00000206417, ENSG00000206549, ENSG00000206828, ENSG00000211808, ENSG00000211829, ENSG00000212127, ENSG00000212572, ENSG00000212978, ENSG00000213014, ENSG00000213016, ENSG00000213018, ENSG00000213061, ENSG00000213082, ENSG00000213153, ENSG00000213160, ENSG00000213204, ENSG00000213297, ENSG00000213310, ENSG00000213355, ENSG00000213362, ENSG00000213409, ENSG00000213434,
ENSG00000213478, ENSG00000213488, ENSG00000213590, ENSG00000213594, ENSG00000213644, ENSG00000213786, ENSG00000213830, ENSG00000213856, ENSG00000213888, ENSG00000213904, ENSG00000213946, ENSG00000213999, ENSG00000214106, ENSG00000214145, ENSG00000214189, ENSG00000214265, ENSG00000214347, ENSG00000214369, ENSG00000214433, ENSG00000214439, ENSG00000214455, ENSG00000214460, ENSG00000214465, ENSG00000214533, ENSG00000214534,
ENSG00000214559, ENSG00000214581, ENSG00000214584, ENSG00000214593, ENSG00000214646, ENSG00000214788, ENSG00000214796, ENSG00000214815, ENSG00000214820, ENSG00000214826, ENSG00000214867, ENSG00000214900, ENSG00000214999, ENSG00000215067, ENSG00000215105, ENSG00000215146, ENSG00000215154, ENSG00000215156, ENSG00000215158, ENSG00000215237, ENSG00000215349, ENSG00000215353, ENSG00000215380, ENSG00000215440, ENSG00000215447,
ENSG00000215464, ENSG00000215477, ENSG00000215493, ENSG00000215571, ENSG00000215790, ENSG00000215802, ENSG00000215838, ENSG00000215878, ENSG00000215893, ENSG00000215909, ENSG00000216316, ENSG00000216331, ENSG00000216378, ENSG00000216657, ENSG00000216721, ENSG00000216775, ENSG00000217094, ENSG00000217624, ENSG00000217643, ENSG00000217801, ENSG00000217825, ENSG00000217862, ENSG00000217897, ENSG00000217950, ENSG00000218027,
ENSG00000218180, ENSG00000218261, ENSG00000218313, ENSG00000218586, ENSG00000218617, ENSG00000218676, ENSG00000218986, ENSG00000219302, ENSG00000219682, ENSG00000219891, ENSG00000219926, ENSG00000219928, ENSG00000219993, ENSG00000220204, ENSG00000220412, ENSG00000220666, ENSG00000220745, ENSG00000220804, ENSG00000220884, ENSG00000221031, ENSG00000221990, ENSG00000223282, ENSG00000223353, ENSG00000223377, ENSG00000223396,
ENSG00000223398, ENSG00000223473, ENSG00000223475, ENSG00000223478, ENSG00000223485, ENSG00000223508, ENSG00000223528, ENSG00000223539, ENSG00000223546, ENSG00000223612, ENSG00000223635, ENSG00000223653, ENSG00000223657, ENSG00000223714, ENSG00000223725, ENSG00000223734, ENSG00000223745, ENSG00000223768, ENSG00000223774, ENSG00000223791, ENSG00000223797, ENSG00000223799, ENSG00000223804, ENSG00000223866, ENSG00000223897,
ENSG00000223899, ENSG00000223920, ENSG00000223935, ENSG00000223948, ENSG00000223984, ENSG00000224032, ENSG00000224040, ENSG00000224043, ENSG00000224063, ENSG00000224086, ENSG00000224093, ENSG00000224110, ENSG00000224128, ENSG00000224157, ENSG00000224167, ENSG00000224208, ENSG00000224220, ENSG00000224237, ENSG00000224277, ENSG00000224307, ENSG00000224311, ENSG00000224318, ENSG00000224321, ENSG00000224322, ENSG00000224334,
ENSG00000224337, ENSG00000224339, ENSG00000224344, ENSG00000224352, ENSG00000224358, ENSG00000224361, ENSG00000224407, ENSG00000224415, ENSG00000224418, ENSG00000224430, ENSG00000224441, ENSG00000224466, ENSG00000224467, ENSG00000224505, ENSG00000224535, ENSG00000224540, ENSG00000224565, ENSG00000224579, ENSG00000224614, ENSG00000224616, ENSG00000224637, ENSG00000224647, ENSG00000224680, ENSG00000224713, ENSG00000224727,
ENSG00000224728, ENSG00000224730, ENSG00000224732, ENSG00000224758, ENSG00000224776, ENSG00000224786, ENSG00000224806, ENSG00000224807, ENSG00000224834, ENSG00000224856, ENSG00000224861, ENSG00000224886, ENSG00000224897, ENSG00000224906, ENSG00000224916, ENSG00000224967, ENSG00000224988, ENSG00000225028, ENSG00000225039, ENSG00000225118, ENSG00000225122, ENSG00000225126, ENSG00000225138, ENSG00000225169, ENSG00000225173,
ENSG00000225205, ENSG00000225212, ENSG00000225264, ENSG00000225282, ENSG00000225297, ENSG00000225302, ENSG00000225328, ENSG00000225365, ENSG00000225386, ENSG00000225398, ENSG00000225407, ENSG00000225422, ENSG00000225442, ENSG00000225446, ENSG00000225486, ENSG00000225506, ENSG00000225510, ENSG00000225511, ENSG00000225513, ENSG00000225521, ENSG00000225530, ENSG00000225585, ENSG00000225613, ENSG00000225642, ENSG00000225650,
ENSG00000225675, ENSG00000225727, ENSG00000225730, ENSG00000225742, ENSG00000225760, ENSG00000225762, ENSG00000225774, ENSG00000225806, ENSG00000225807, ENSG00000225813, ENSG00000225850, ENSG00000225871, ENSG00000225880, ENSG00000225885, ENSG00000225905, ENSG00000225931, ENSG00000225938, ENSG00000225940, ENSG00000225969, ENSG00000225975, ENSG00000225978, ENSG00000225979, ENSG00000225981, ENSG00000226043, ENSG00000226054,
ENSG00000226074, ENSG00000226085, ENSG00000226200, ENSG00000226212, ENSG00000226239, ENSG00000226240, ENSG00000226242, ENSG00000226268, ENSG00000226314, ENSG00000226330, ENSG00000226355, ENSG00000226356, ENSG00000226386, ENSG00000226390, ENSG00000226419, ENSG00000226435, ENSG00000226440, ENSG00000226441, ENSG00000226445, ENSG00000226472, ENSG00000226523, ENSG00000226553, ENSG00000226557, ENSG00000226580, ENSG00000226659,
ENSG00000226664, ENSG00000226747, ENSG00000226756, ENSG00000226773, ENSG00000226803, ENSG00000226819, ENSG00000226822, ENSG00000226840, ENSG00000226853, ENSG00000226856, ENSG00000226864, ENSG00000226881, ENSG00000226912, ENSG00000226933, ENSG00000226942, ENSG00000226944, ENSG00000226954, ENSG00000226964, ENSG00000226989, ENSG00000227004, ENSG00000227014, ENSG00000227018, ENSG00000227028, ENSG00000227036, ENSG00000227038,
ENSG00000227054, ENSG00000227073, ENSG00000227110, ENSG00000227141, ENSG00000227195, ENSG00000227201, ENSG00000227205, ENSG00000227248, ENSG00000227262, ENSG00000227271, ENSG00000227370, ENSG00000227397, ENSG00000227398, ENSG00000227438, ENSG00000227482, ENSG00000227486, ENSG00000227492, ENSG00000227508, ENSG00000227540, ENSG00000227543, ENSG00000227589, ENSG00000227590, ENSG00000227671, ENSG00000227702, ENSG00000227722,
ENSG00000227725, ENSG00000227738, ENSG00000227755, ENSG00000227775, ENSG00000227776, ENSG00000227799, ENSG00000227803, ENSG00000227813, ENSG00000227840, ENSG00000227907, ENSG00000227910, ENSG00000227925, ENSG00000227934, ENSG00000227938, ENSG00000227946, ENSG00000227959, ENSG00000227971, ENSG00000228007, ENSG00000228015, ENSG00000228043, ENSG00000228045, ENSG00000228065, ENSG00000228132, ENSG00000228141, ENSG00000228143,
ENSG00000228144, ENSG00000228158, ENSG00000228175, ENSG00000228201, ENSG00000228236, ENSG00000228242, ENSG00000228262, ENSG00000228265, ENSG00000228274, ENSG00000228283, ENSG00000228288, ENSG00000228293, ENSG00000228305, ENSG00000228318, ENSG00000228322, ENSG00000228323, ENSG00000228327, ENSG00000228340, ENSG00000228348, ENSG00000228350, ENSG00000228393, ENSG00000228404, ENSG00000228420, ENSG00000228432, ENSG00000228438,
ENSG00000228450, ENSG00000228481, ENSG00000228485, ENSG00000228506, ENSG00000228507, ENSG00000228512, ENSG00000228519, ENSG00000228525, ENSG00000228530, ENSG00000228616, ENSG00000228620, ENSG00000228624, ENSG00000228663, ENSG00000228667, ENSG00000228695, ENSG00000228709, ENSG00000228737, ENSG00000228757, ENSG00000228782, ENSG00000228791, ENSG00000228801, ENSG00000228816, ENSG00000228839, ENSG00000228903, ENSG00000228917,
ENSG00000228933, ENSG00000228948, ENSG00000228956, ENSG00000228959, ENSG00000228966, ENSG00000228968, ENSG00000228998, ENSG00000229068, ENSG00000229086, ENSG00000229107, ENSG00000229127, ENSG00000229140, ENSG00000229155, ENSG00000229167, ENSG00000229172, ENSG00000229204, ENSG00000229228, ENSG00000229276, ENSG00000229291, ENSG00000229299, ENSG00000229325, ENSG00000229334, ENSG00000229386, ENSG00000229388, ENSG00000229390,
ENSG00000229401, ENSG00000229473, ENSG00000229485, ENSG00000229520, ENSG00000229539, ENSG00000229559, ENSG00000229582, ENSG00000229647, ENSG00000229658, ENSG00000229666, ENSG00000229703, ENSG00000229715, ENSG00000229754, ENSG00000229766, ENSG00000229782, ENSG00000229786, ENSG00000229792, ENSG00000229862, ENSG00000229921, ENSG00000229931, ENSG00000229944, ENSG00000229947, ENSG00000229948, ENSG00000229949, ENSG00000229970,
ENSG00000229988, ENSG00000229989, ENSG00000230021, ENSG00000230039, ENSG00000230061, ENSG00000230079, ENSG00000230084, ENSG00000230091, ENSG00000230104, ENSG00000230122, ENSG00000230124, ENSG00000230138, ENSG00000230140, ENSG00000230155, ENSG00000230161, ENSG00000230185, ENSG00000230201, ENSG00000230216, ENSG00000230249, ENSG00000230258, ENSG00000230287, ENSG00000230290, ENSG00000230300, ENSG00000230310, ENSG00000230313,
ENSG00000230337, ENSG00000230385, ENSG00000230400, ENSG00000230428, ENSG00000230438, ENSG00000230477, ENSG00000230482, ENSG00000230515, ENSG00000230521, ENSG00000230530, ENSG00000230535, ENSG00000230555, ENSG00000230570, ENSG00000230626, ENSG00000230630, ENSG00000230641, ENSG00000230647, ENSG00000230658, ENSG00000230682, ENSG00000230690, ENSG00000230695, ENSG00000230731, ENSG00000230756, ENSG00000230823, ENSG00000230832,
ENSG00000230834, ENSG00000230866, ENSG00000230882, ENSG00000230910, ENSG00000230952, ENSG00000230955, ENSG00000230997, ENSG00000231031, ENSG00000231086, ENSG00000231113, ENSG00000231147, ENSG00000231153, ENSG00000231154, ENSG00000231160, ENSG00000231162, ENSG00000231170, ENSG00000231188, ENSG00000231196, ENSG00000231207, ENSG00000231208, ENSG00000231210, ENSG00000231293, ENSG00000231294, ENSG00000231304, ENSG00000231369,
ENSG00000231398, ENSG00000231417, ENSG00000231424, ENSG00000231441, ENSG00000231471, ENSG00000231513, ENSG00000231566, ENSG00000231584, ENSG00000231643, ENSG00000231648, ENSG00000231702, ENSG00000231703, ENSG00000231711, ENSG00000231728, ENSG00000231744, ENSG00000231770, ENSG00000231793, ENSG00000231802, ENSG00000231808, ENSG00000231840, ENSG00000231856, ENSG00000231881, ENSG00000231909, ENSG00000231916, ENSG00000231920,
ENSG00000231933, ENSG00000231996, ENSG00000232022, ENSG00000232063, ENSG00000232065, ENSG00000232096, ENSG00000232098, ENSG00000232104, ENSG00000232115, ENSG00000232117, ENSG00000232118, ENSG00000232185, ENSG00000232187, ENSG00000232230, ENSG00000232273, ENSG00000232296, ENSG00000232298, ENSG00000232342, ENSG00000232389, ENSG00000232412, ENSG00000232445, ENSG00000232457, ENSG00000232460, ENSG00000232480, ENSG00000232504,
ENSG00000232518, ENSG00000232549, ENSG00000232576, ENSG00000232599, ENSG00000232624, ENSG00000232633, ENSG00000232675, ENSG00000232722, ENSG00000232725, ENSG00000232736, ENSG00000232756, ENSG00000232788, ENSG00000232789, ENSG00000232815, ENSG00000232824, ENSG00000232874, ENSG00000232882, ENSG00000232903, ENSG00000232912, ENSG00000232947, ENSG00000232963, ENSG00000233008, ENSG00000233021, ENSG00000233025, ENSG00000233028,
ENSG00000233058, ENSG00000233073, ENSG00000233081, ENSG00000233098, ENSG00000233099, ENSG00000233108, ENSG00000233111, ENSG00000233129, ENSG00000233170, ENSG00000233203, ENSG00000233225, ENSG00000233236, ENSG00000233246, ENSG00000233255, ENSG00000233270, ENSG00000233292, ENSG00000233328, ENSG00000233333, ENSG00000233352, ENSG00000233383, ENSG00000233396, ENSG00000233483, ENSG00000233509, ENSG00000233511, ENSG00000233529,
ENSG00000233531, ENSG00000233547, ENSG00000233575, ENSG00000233626, ENSG00000233639, ENSG00000233656, ENSG00000233672, ENSG00000233695, ENSG00000233703, ENSG00000233720, ENSG00000233733, ENSG00000233737, ENSG00000233747, ENSG00000233766, ENSG00000233780, ENSG00000233792, ENSG00000233797, ENSG00000233806, ENSG00000233825, ENSG00000233836, ENSG00000233858, ENSG00000233868, ENSG00000233871, ENSG00000233891, ENSG00000233918,
ENSG00000233928, ENSG00000233937, ENSG00000233966, ENSG00000233975, ENSG00000234020, ENSG00000234043, ENSG00000234060, ENSG00000234061, ENSG00000234062, ENSG00000234087, ENSG00000234142, ENSG00000234174, ENSG00000234233, ENSG00000234261, ENSG00000234323, ENSG00000234336, ENSG00000234350, ENSG00000234476, ENSG00000234494, ENSG00000234509, ENSG00000234515, ENSG00000234521, ENSG00000234534, ENSG00000234556, ENSG00000234629,
ENSG00000234636, ENSG00000234678, ENSG00000234685, ENSG00000234690, ENSG00000234699, ENSG00000234709, ENSG00000234713, ENSG00000234721, ENSG00000234784, ENSG00000234789, ENSG00000234816, ENSG00000234844, ENSG00000234928, ENSG00000234931, ENSG00000234937, ENSG00000234961, ENSG00000234962, ENSG00000234967, ENSG00000235010, ENSG00000235013, ENSG00000235021, ENSG00000235042, ENSG00000235058, ENSG00000235079, ENSG00000235084,
ENSG00000235121, ENSG00000235151, ENSG00000235159, ENSG00000235181, ENSG00000235189, ENSG00000235201, ENSG00000235214, ENSG00000235240, ENSG00000235266, ENSG00000235280, ENSG00000235285, ENSG00000235290, ENSG00000235316, ENSG00000235319, ENSG00000235354, ENSG00000235361, ENSG00000235369, ENSG00000235370, ENSG00000235382, ENSG00000235420, ENSG00000235424, ENSG00000235438, ENSG00000235489, ENSG00000235497, ENSG00000235501,
ENSG00000235513, ENSG00000235546, ENSG00000235554, ENSG00000235685, ENSG00000235734, ENSG00000235775, ENSG00000235790, ENSG00000235857, ENSG00000235888, ENSG00000235910, ENSG00000235911, ENSG00000235924, ENSG00000235944, ENSG00000235945, ENSG00000235988, ENSG00000236005, ENSG00000236008, ENSG00000236021, ENSG00000236062, ENSG00000236090, ENSG00000236136, ENSG00000236153, ENSG00000236165, ENSG00000236200, ENSG00000236216,
ENSG00000236255, ENSG00000236269, ENSG00000236278, ENSG00000236318, ENSG00000236333, ENSG00000236341, ENSG00000236352, ENSG00000236355, ENSG00000236388, ENSG00000236420, ENSG00000236437, ENSG00000236439, ENSG00000236440, ENSG00000236505, ENSG00000236514, ENSG00000236519, ENSG00000236527, ENSG00000236583, ENSG00000236591, ENSG00000236617, ENSG00000236643, ENSG00000236677, ENSG00000236713, ENSG00000236731, ENSG00000236770,
ENSG00000236790, ENSG00000236797, ENSG00000236816, ENSG00000236834, ENSG00000236858, ENSG00000236869, ENSG00000236894, ENSG00000236939, ENSG00000236953, ENSG00000236957, ENSG00000237004, ENSG00000237021, ENSG00000237054, ENSG00000237073, ENSG00000237092, ENSG00000237099, ENSG00000237118, ENSG00000237126, ENSG00000237194, ENSG00000237206, ENSG00000237234, ENSG00000237265, ENSG00000237276, ENSG00000237298, ENSG00000237301,
ENSG00000237352, ENSG00000237419, ENSG00000237436, ENSG00000237438, ENSG00000237499, ENSG00000237517, ENSG00000237525, ENSG00000237557, ENSG00000237580, ENSG00000237584, ENSG00000237590, ENSG00000237637, ENSG00000237643, ENSG00000237661, ENSG00000237728, ENSG00000237753, ENSG00000237786, ENSG00000237797, ENSG00000237833, ENSG00000237854, ENSG00000237863, ENSG00000237879, ENSG00000237892, ENSG00000237897, ENSG00000237940,
ENSG00000237945, ENSG00000237980, ENSG00000238045, ENSG00000238058, ENSG00000238063, ENSG00000238123, ENSG00000238132, ENSG00000238141, ENSG00000238164, ENSG00000238166, ENSG00000238275, ENSG00000238279, ENSG00000238287, ENSG00000238290, ENSG00000239332, ENSG00000239405, ENSG00000239445, ENSG00000239500, ENSG00000239523, ENSG00000239552, ENSG00000239569, ENSG00000239622, ENSG00000239719, ENSG00000239793, ENSG00000239828,
ENSG00000239881, ENSG00000239911, ENSG00000239941, ENSG00000239944, ENSG00000239969, ENSG00000239985, ENSG00000240006, ENSG00000240050, ENSG00000240063, ENSG00000240180, ENSG00000240216, ENSG00000240429, ENSG00000240489, ENSG00000240513, ENSG00000240520, ENSG00000240524, ENSG00000240535, ENSG00000240777, ENSG00000240790, ENSG00000240875, ENSG00000241095, ENSG00000241103, ENSG00000241146, ENSG00000241228, ENSG00000241367,
ENSG00000241383, ENSG00000241456, ENSG00000241532, ENSG00000241641, ENSG00000241661, ENSG00000241673, ENSG00000241690, ENSG00000241721, ENSG00000241859, ENSG00000241879, ENSG00000241990, ENSG00000241991, ENSG00000242073, ENSG00000242111, ENSG00000242147, ENSG00000242242, ENSG00000242308, ENSG00000242337, ENSG00000242366, ENSG00000242411, ENSG00000242440, ENSG00000242444, ENSG00000242686, ENSG00000242727, ENSG00000242735,
ENSG00000242759, ENSG00000242797, ENSG00000242908, ENSG00000242953, ENSG00000242960, ENSG00000243007, ENSG00000243024, ENSG00000243193, ENSG00000243243, ENSG00000243295, ENSG00000243300, ENSG00000243347, ENSG00000243479, ENSG00000243485, ENSG00000243498, ENSG00000243501, ENSG00000243609, ENSG00000243680, ENSG00000243766, ENSG00000243810, ENSG00000243832, ENSG00000243915, ENSG00000243930, ENSG00000243993, ENSG00000243995,
ENSG00000244009, ENSG00000244036, ENSG00000244061, ENSG00000244086, ENSG00000244153, ENSG00000244239, ENSG00000244265, ENSG00000244273, ENSG00000244286, ENSG00000244300, ENSG00000244310, ENSG00000244331, ENSG00000244490, ENSG00000244513, ENSG00000244541, ENSG00000244560, ENSG00000244573, ENSG00000244619, ENSG00000244627, ENSG00000244649, ENSG00000244676, ENSG00000244879, ENSG00000245059, ENSG00000245112, ENSG00000245156
